microRNA set: MPRIP
Species: Homo sapiens
Database: miEAA, NPInter precursor

microRNAs (7):
- hsa-mir-30c-1
- hsa-mir-6766
- hsa-mir-122
- hsa-mir-150
- hsa-mir-1296
- hsa-mir-32
- hsa-mir-320a
